Disease: autosomal recessive Stickler syndrome
Species: Homo sapiens
Database: GenCC gene-disease validity submissions
Identifier: MONDO:0016647

Genes (4):
- LOXL3 (lysyl oxidase like 3): supportive (autosomal recessive, Orphanet) PMID:30362103
- COL9A2 (collagen type IX alpha 2 chain): supportive (autosomal recessive, Orphanet) PMID:21671392
- COL9A3 (collagen type IX alpha 3 chain): supportive (autosomal recessive, Orphanet) PMID:24273071
- COL9A1 (collagen type IX alpha 1 chain): supportive (autosomal recessive, Orphanet)
